Organism: Homo sapiens
Source: Gene Ontology annotations
Aspect: biological process
Evidence codes: IBA biological aspect of ancestor; IC inferred by curator; IDA direct assay; IEA electronic annotation; IEP expression pattern; IMP mutant phenotype

Genes annotated directly (96):
- ADM (adrenomedullin): involved in, IDA PMID:10225288
- ANG (angiogenin): involved in, IDA PMID:12548285; IBA
- APP (amyloid beta precursor protein): involved in, IMP PMID:20209079
- B2M (beta-2-microglobulin): involved in, IDA PMID:23144825
- BPI (bactericidal permeability increasing protein): involved in, IDA in interaction with taxon 287 PMID:1937776
- BPIFA1 (BPI fold containing family A member 1): involved in, IEP PMID:21805676; IBA
- CALCA (calcitonin related polypeptide alpha): involved in, IDA PMID:18603306
- CAMP (cathelicidin antimicrobial peptide): involved in, IDA PMID:12759353; IDA PMID:12860195; IDA PMID:14978112; IDA PMID:16020269; 8 more
- CCL1 (C-C motif chemokine ligand 1): involved in, IDA PMID:12949249; IBA
- CCL11 (C-C motif chemokine ligand 11): involved in, IDA PMID:12949249; IBA
- CCL13 (C-C motif chemokine ligand 13): involved in, IDA PMID:12949249; IBA
- CCL17 (C-C motif chemokine ligand 17): involved in, IDA PMID:12949249
- CCL18 (C-C motif chemokine ligand 18): involved in, IDA PMID:12949249; IBA
- CCL19 (C-C motif chemokine ligand 19): involved in, IDA PMID:12949249; IBA
- CCL20 (C-C motif chemokine ligand 20): involved in, IDA PMID:12949249; IDA PMID:19109182
- CCL21 (C-C motif chemokine ligand 21): involved in, IDA PMID:12949249; IBA
- CCL22 (C-C motif chemokine ligand 22): involved in, IDA PMID:12949249; IBA
- CCL25 (C-C motif chemokine ligand 25): involved in, IDA PMID:12949249; IBA
- CCL27 (C-C motif chemokine ligand 27): involved in, IDA PMID:19109182; IBA
- CCL28 (C-C motif chemokine ligand 28): involved in, IMP PMID:12538707; IBA
- CCL8 (C-C motif chemokine ligand 8): involved in, IDA PMID:12949249; IBA
- CXCL1 (C-X-C motif chemokine ligand 1): involved in, IDA PMID:12949249
- CXCL10 (C-X-C motif chemokine ligand 10): involved in, IDA PMID:12949249
- CXCL11 (C-X-C motif chemokine ligand 11): involved in, IDA PMID:12949249
- CXCL12 (C-X-C motif chemokine ligand 12): involved in, IDA PMID:12949249
- CXCL13 (C-X-C motif chemokine ligand 13): involved in, IDA PMID:12949249; IBA
- CXCL14 (C-X-C motif chemokine ligand 14): involved in, IDA PMID:12949249; IDA PMID:19109182; IBA
- CXCL2 (C-X-C motif chemokine ligand 2): involved in, IDA PMID:12949249
- CXCL3 (C-X-C motif chemokine ligand 3): involved in, IDA PMID:12949249
- CXCL6 (C-X-C motif chemokine ligand 6): involved in, IDA PMID:8399143; IBA
- CXCL8 (C-X-C motif chemokine ligand 8): involved in, IDA PMID:19109182; IBA
- CXCL9 (C-X-C motif chemokine ligand 9): involved in, IDA PMID:12949249
- DCD (dermcidin): involved in, IMP PMID:11694882; IBA
- DEFA1 (defensin alpha 1): involved in, IDA PMID:12860195; IC PMID:15616305; IC PMID:17088326; IMP (occurs in blood) in interaction with taxon 5693 PMID:17635867; 1 more
- DEFA3 (defensin alpha 3): involved in, IDA PMID:12860195; IC PMID:15616305; IBA
- DEFA4 (defensin alpha 4): involved in, IC PMID:15616305; IC PMID:17088326; IDA PMID:2500436; IBA
- DEFA5 (defensin alpha 5): involved in, IDA PMID:12660734; IC PMID:15616305; IDA PMID:25782105; IDA PMID:9169780; 1 more
- DEFA6 (defensin alpha 6): involved in, IC PMID:15616305; IBA
- DEFB1 (defensin beta 1): involved in, IDA PMID:12860195; IMP (part of semen) PMID:25122636
- DEFB103A (defensin beta 103A): involved in, IDA PMID:11085990
- DEFB118 (defensin beta 118): involved in, IDA PMID:15033915
- DEFB126 (defensin beta 126): involved in, IDA PMID:19373462
- DEFB127 (defensin beta 127): involved in, IDA PMID:19373462
- DEFB130A (defensin beta 130A): involved in, IMP (occurs in M1 macrophage) in interaction with taxon 137071 PMID:28181499; IMP (occurs in M1 macrophage) in interaction with taxon 36329 PMID:28181499; IMP (occurs in M1 macrophage) in interaction with taxon 57267 PMID:28181499
- DEFB131A (defensin beta 131A): involved in, IMP PMID:26649771
- DEFB4A (defensin beta 4A): involved in, IDA PMID:19109182; IDA PMID:30050988; IMP PMID:9727055
- DMBT1 (deleted in malignant brain tumors 1): involved in, IDA PMID:11007786; IMP in interaction with taxon 1302 PMID:19189310
- F2 (coagulation factor II, thrombin): involved in, IDA PMID:20421939
- FAM3A (FAM3 metabolism regulating signaling molecule A): involved in, IDA PMID:18212107
- FAU (FAU ubiquitin like and ribosomal protein S30 fusion): involved in, IDA PMID:12860195; IEA
- GALP (galanin like peptide): involved in, IMP PMID:23537644
- GAPDH (glyceraldehyde-3-phosphate dehydrogenase): involved in, IDA PMID:22832495
- GNLY (granulysin): involved in, IDA PMID:9756476; IBA
- H2BC10 (H2B clustered histone 10): involved in, IDA PMID:12860195; IBA
- H2BC11 (H2B clustered histone 11): involved in, IDA PMID:11859126; IDA PMID:12860195; IBA
- H2BC12 (H2B clustered histone 12): involved in, IDA PMID:12860195; IDA PMID:15019208; IBA
- H2BC12L (H2B clustered histone 12 like): involved in, IDA PMID:12860195; IBA
- H2BC21 (H2B clustered histone 21): involved in, IDA PMID:12860195; IBA
- HAMP (hepcidin antimicrobial peptide): involved in, IDA PMID:11034317; IDA PMID:11113131
- HMGN2 (high mobility group nucleosomal binding domain 2): involved in, IMP PMID:16204630
- HRG (histidine rich glycoprotein): involved in, IDA in interaction with taxon 4909 PMID:18797515; IDA in interaction with taxon 5476 PMID:18797515; IDA in interaction with taxon 5478 PMID:18797515; IDA in interaction with taxon 5480 PMID:18797515; 1 more
- HTN1 (histatin 1): involved in, IDA in interaction with taxon 5476 PMID:3286634; IBA
- HTN3 (histatin 3): involved in, IDA PMID:12711380; IDA in interaction with taxon 5476 PMID:3286634; IBA
- KNG1 (kininogen 1): involved in, IDA in interaction with taxon 1280 PMID:12074933; IDA in interaction with taxon 287 PMID:12074933; IDA in interaction with taxon 5476 PMID:12074933; IDA in interaction with taxon 562 PMID:12074933; 1 more
- KRT6A (keratin 6A): involved in, IDA in interaction with taxon 1280 PMID:23006328; IDA in interaction with taxon 1314 PMID:23006328; IDA in interaction with taxon 208964 PMID:23006328; IDA in interaction with taxon 562 PMID:23006328; 2 more
- LEAP2 (liver enriched antimicrobial peptide 2): involved in, IMP PMID:12493837
- LGALS3 (galectin 3): involved in, IDA PMID:16982911
- LTF (lactotransferrin): involved in, IMP PMID:15155221
- MUC7 (mucin 7, secreted): involved in, IDA PMID:12543672
- NPPB (natriuretic peptide B): involved in, IDA PMID:11410403
- NPY (neuropeptide Y): involved in, IDA PMID:18603306
- NTS (neurotensin): involved in, IDA in interaction with taxon 1280 PMID:12074933; IDA in interaction with taxon 1351 PMID:12074933; IDA in interaction with taxon 287 PMID:12074933; IDA in interaction with taxon 562 PMID:12074933; 1 more
- PF4 (platelet factor 4): involved in, IDA PMID:10877842; IDA in interaction with taxon 5833 PMID:23245326; IBA
- PGLYRP1 (peptidoglycan recognition protein 1): involved in, IDA PMID:16354652
- PGLYRP3 (peptidoglycan recognition protein 3): involved in, IDA PMID:16354652; IEA
- PGLYRP4 (peptidoglycan recognition protein 4): involved in, IDA PMID:16354652; IEA
- PLA2G1B (phospholipase A2 group IB): involved in, IDA PMID:12860195
- POMC (proopiomelanocortin): involved in, IDA in interaction with taxon 1280 PMID:10670585; IDA in interaction with taxon 5476 PMID:10670585
- PPBP (pro-platelet basic protein): involved in, IDA PMID:10877842; IBA
- REG3G (regenerating family member 3 gamma): involved in, IDA PMID:16931762; IBA
- RNASE3 (ribonuclease A family member 3): involved in, IDA PMID:12860195
- RNASE6 (ribonuclease A family member 6): involved in, IDA PMID:25075772; IBA
- RNASE7 (ribonuclease A family member 7): involved in, IDA PMID:12244054; IDA PMID:23302724; IDA PMID:25075772
- RPL30 (ribosomal protein L30): involved in, IDA PMID:15019208
- RPL39 (ribosomal protein L39): involved in, IDA PMID:12860195
- RPS19 (ribosomal protein S19): involved in, IDA PMID:15019208
- S100A12 (S100 calcium binding protein A12): involved in, IDA PMID:11522286; IBA
- S100A7 (S100 calcium binding protein A7): involved in, IMP PMID:15568027
- S100A9 (S100 calcium binding protein A9): involved in, IDA in interaction with taxon 521007 PMID:12874352; IBA
- SEMG1 (semenogelin 1): involved in, IDA in interaction with taxon 562 PMID:18314226
- SPAG11B (sperm associated antigen 11B): involved in, IMP in interaction with taxon 83333 PMID:16411022
- TAC1 (tachykinin precursor 1): involved in, IDA in interaction with taxon 1280 PMID:12074933; IDA in interaction with taxon 1351 PMID:12074933; IDA in interaction with taxon 287 PMID:12074933; IDA in interaction with taxon 5476 PMID:12074933; 3 more
- TOR2A (torsin family 2 member A): involved in, IC PMID:24881665
- TSLP (thymic stromal lymphopoietin): involved in, IDA PMID:24850429
- VIP (vasoactive intestinal peptide): involved in, IDA PMID:18603306
- XCL1 (X-C motif chemokine ligand 1): involved in, IDA PMID:12949249; IBA

Genes annotated directly: involved in, IBA (32):
CCL14 CCL15 CCL16 CCL2 CCL23 CCL24 CCL26 CCL3 CCL3L1 CCL4 CCL4L1 CCL5 CCL7 CX3CL1 CXCL5 H2BC13 H2BC14 H2BC15 H2BC17 H2BC18 H2BC19P H2BC20P H2BC26 H2BC3 H2BC5
H2BC9 PF4V1 REG1A REG1B REG3A STATH XCL2

Further genes annotated to more specific terms (3):
- ELANE (elastase, neutrophil expressed)
- KLK5 (kallikrein related peptidase 5)
- KLK7 (kallikrein related peptidase 7)

GO term: antimicrobial humoral immune response mediated by antimicrobial peptide
An immune response against microbes mediated by anti-microbial peptides in body fluid.
Identifier: GO:0061844
Synonyms: antimicrobial peptide-mediated antimicrobial humoral response
Parent terms: is a antimicrobial humoral response
Child terms with annotated genes: antimicrobial peptide production (3)
